Organism: Homo sapiens
Source: miEAA, GO Annotations indirect mature

microRNAs (74):
hsa-miR-30b-5p, hsa-miR-200c-3p, hsa-miR-18a-3p, hsa-miR-369-5p, hsa-let-7c-5p, hsa-miR-6747-3p, hsa-miR-6729-3p, hsa-miR-6887-3p, hsa-miR-6783-3p, hsa-miR-218-5p, hsa-miR-6851-5p, hsa-miR-152-3p, hsa-miR-3689d, hsa-miR-143-3p, hsa-miR-17-5p, hsa-miR-185-5p, hsa-miR-6885-5p, hsa-miR-100-5p, hsa-miR-29b-3p, hsa-miR-149-5p, hsa-miR-200a-3p, hsa-miR-6727-3p, hsa-miR-6782-5p, hsa-miR-93-5p, hsa-miR-19a-3p,
hsa-miR-377-3p, hsa-miR-6762-5p, hsa-miR-124-3p, hsa-miR-484, hsa-miR-2116-3p, hsa-miR-217-5p, hsa-miR-660-3p, hsa-miR-1264, hsa-miR-375-3p, hsa-miR-7152-5p, hsa-miR-20a-5p, hsa-miR-328-5p, hsa-miR-342-3p, hsa-miR-6508-3p, hsa-miR-539-5p, hsa-miR-340-5p, hsa-miR-193b-3p, hsa-miR-126-3p, hsa-miR-1343-3p, hsa-miR-6845-5p, hsa-miR-1260b, hsa-miR-548q, hsa-miR-29c-3p, hsa-miR-335-5p, hsa-miR-4722-3p,
hsa-miR-148b-3p, hsa-miR-429, hsa-miR-140-5p, hsa-miR-29c-5p, hsa-miR-18a-5p, hsa-miR-19b-3p, hsa-miR-26a-5p, hsa-miR-4708-3p, hsa-miR-4528, hsa-miR-301b-3p, hsa-miR-92a-3p, hsa-miR-29a-3p, hsa-miR-2276-3p, hsa-miR-194-5p, hsa-miR-101-3p, hsa-miR-506-3p, hsa-miR-155-5p, hsa-miR-6846-3p, hsa-miR-877-3p, hsa-miR-200b-3p, hsa-miR-148a-3p, hsa-miR-30c-5p, hsa-miR-6859-3p, hsa-miR-30a-5p

microRNA set: DNA (cytosine-5-)-methyltransferase activity (GO:0003886)
